GO term: nuclear receptor-mediated bile acid signaling pathway
Species: Xenopus laevis
Database: Gene Ontology annotations
Description: A nuclear receptor-mediated signaling pathway initiated by a bile acid binding to an intracellular receptor of the nuclear receptor protein family, and ending with regulation of a downstream cellular process, e.g. transcription.
Identifier: GO:0038185
Synonyms: farnesoid X receptor signaling pathway; FXR signaling pathway; intracellular bile acid receptor signaling pathway
Parent terms: is a bile acid signaling pathway; is a nuclear receptor-mediated signaling pathway
Aspect: biological process
Evidence codes: IEA electronic annotation

Genes annotated directly (1):
- nr1h4.L (nuclear receptor subfamily 1 group H member 4 L homeolog): acts upstream of or within, IEA
